Organism: Dictyostelium discoideum
Source: Gene Ontology annotations
Aspect: molecular function
Evidence codes: IBA biological aspect of ancestor

Genes annotated directly (1):
- helD: enables, IBA

GO term: 3'-5' RNA helicase activity
Unwinding of an RNA helix in the 3' to 5' direction, driven by ATP hydrolysis.
Identifier: GO:0034458
Synonyms: 3' to 5' RNA helicase activity; ATP-dependent 3' to 5' RNA helicase activity; ATP-dependent 3'-5' RNA helicase activity
Parent terms: is a RNA helicase activity
